Organism: Homo sapiens
Source: miEAA, miRTarBase mature

microRNAs (9):
hsa-miR-124-3p, hsa-miR-1288-3p, hsa-miR-15a-5p, hsa-miR-16-5p, hsa-miR-200c-3p, hsa-miR-3917, hsa-miR-5002-3p, hsa-miR-99a-3p, hsa-miR-99b-3p

microRNA set: WIPF1
